# adult multiglomerular antennal lobe projection neuron L4 adPN

Organism: Drosophila melanogaster
Source: Alliance of Genome Resources curated wild-type expression

Multiglomerular adult antennal lobe projection neuron of the adPN lineage. This is the 20th cell type to be generated post-embryonically by neuroblast ALad1 (Yu et al., 2010). Its innervation targets include parts of glomeruli VL2a, Dl1, DL2v and DL2d.

Genes expressed here (1):
- acj6 (abnormal chemosensory jump 6): (adult stage, in situ reporter) PMID:20808769

Identifier: FBbt:00100373
Synonyms: poly[L4] adPN
Parent terms: is a adult multiglomerular antennal lobe projection neuron adPN
